Organism: Arabidopsis thaliana
Source: Gene Ontology annotations
Aspect: molecular function
Evidence codes: EXP inferred from experiment; IDA direct assay; IEA electronic annotation; IGI genetic interaction

Genes annotated directly (3):
- 3BETAHSD/D2 (3beta-hydroxysteroid-dehydrogenase/decarboxylase isoform 2): enables, IDA PMID:16835224; IGI with SGD:S000002969 PMID:16835224; IEA
- 3BETAHSD/D1 (3beta-hydroxysteroid-dehydrogenase/decarboxylase isoform 1): enables, IDA PMID:16835224; IGI with SGD:S000002969 PMID:16835224; EXP PMID:19218365; IEA
- AT2G43420 (3-beta hydroxysteroid dehydrogenase/isomerase family protein): enables, IEA

GO term: 3-beta-hydroxysteroid dehydrogenase (NAD+)/C4-decarboxylase activity
Catalysis of the reaction: a 3-beta-hydroxysteroid-4-alpha-carboxylate + NAD+ = a 3-oxosteroid + CO2 + NADH.
Identifier: GO:0102175
Parent terms: is a 3-beta-hydroxysteroid dehydrogenase [NAD(P)+]/C4-decarboxylase activity
